GO term: atrial septum primum morphogenesis
Species: Bos taurus
Database: Gene Ontology annotations
Description: The process in which anatomical structure of an atrial septum primum is generated and organized.
Identifier: GO:0003289
Parent terms: is a atrial septum morphogenesis; part of septum primum development
Aspect: biological process
Evidence codes: IEA electronic annotation

Genes annotated directly (1):
- GATA4 (GATA binding protein 4): involved in, IEA
